Disease: Coumarin Resistance
Species: Homo sapiens
Database: DisGeNET, curated associations
UMLS: C0750384
Class: Disease or Syndrome

Associated genes (4):
- VKORC1 (vitamin K epoxide reductase complex subunit 1): score 0.80; CTD, GENOMICS_ENGLAND, UNIPROT; 2 papers
- CYP2C9 (cytochrome P450 family 2 subfamily C member 9): score 0.41; CTD; 0 papers
- CYP2A6 (cytochrome P450 family 2 subfamily A member 6): score 0.30; CTD; 0 papers
- F9 (coagulation factor IX): score 0.30; CTD; 0 papers
